Therapeutic Target Database, discontinued target

Drugs by highest clinical status
Discontinued in Phase 1: TAK-683 (agonist)
Investigative: kisspeptin-10 (agonist); 4-fluorobenzoyl-Phe-Gly-Leu-Arg-Trp-NH2 (inhibitor)

Function: Receptor for metastin(kisspeptin-54 or kp-54), a C- terminally amidated peptide of KiSS1. KiSS1 is a metastasis suppressor protein that suppresses metastases in malignant melanomas and in some breast carcinomas without affecting tumorigenicity. The metastasis suppressor properties may be mediated in part by cell cycle arrest and induction of apoptosis in malignant cells. The receptor is essential for normal gonadotropin-released hormone physiology and for puberty. The hypothalamic KiSS1/KISS1R system is a pivotal factor in central regulation of the gonadotropic axis at puberty and in adulthood. The receptor is also probably involved in the regulation and fine- tuning of trophoblast invasion generated by the trophoblast itself. Analysis of the transduction pathways activated by the receptor identifies couplingto phospholipase C and intracellular calcium release through pertussis toxin-insensitive G(q) proteins.
Class: GPCR rhodopsin
Synonyms: KiSS-1 receptor GPR54; KISS1R; GPR54
Gene: KISS1R
Target: G-protein coupled receptor 54 (KISS1R)
